Gene set: glyoxalase
Organism: Homo sapiens
Source: Harmonizome dataset GeneRIF Biological Term Annotations
Set type: biological term
Association: gene-biological term associations from literature-supported statements describing functions of genes
Measurement: association by literature curation

Genes (7):
- AGER (advanced glycosylation end-product specific receptor)
- FN3K (fructosamine 3 kinase)
- GLO1 (glyoxalase I)
- HAGH (hydroxyacylglutathione hydrolase)
- PON1 (paraoxonase 1)
- TP63 (tumor protein p63)
- TP73 (tumor protein p73)
